Digestive System Neoplasms
Homo sapiens, Harmonizome dataset HuGE Navigator Gene-Phenotype Associations

Set type: phenotype
Association: gene-phenotype associations by automated GWAS curation
Measurement: genetic association by text-mining

Genes (31):
ACE ADH1B ALDH2 CYP2A6 CYP2C19 EGFR FEN1 GCLC KRAS MDM2 MIR146A MIR196A2 MLH1 MMP1 MMP2 MMP3 MMP7 MMP9 MSH2 MSH6 NQO1 PLCE1 PMS2 PTGS2 TGFB1
TLR2 TLR4 TNF TP53 TP73 VEGFA
